# Welts

Organism: Homo sapiens
Source: Harmonizome dataset DisGeNET Gene-Phenotype Associations
Set type: phenotype
Association: gene-phenotype associations curated from genetic association studies
Measurement: genetic association by data aggregation from genome-wide association and other genetic association studies

Genes (51):
PIK3CD, CD38, TMED2, SYN2, PIK3CG, ADRB2, AGRP, E2F1, RDX, PIK3CA, METAP2, DGKG, LY96, NRSN1, CD63, SST, CTSD, ADD2, GZMB, BST2, TPPP, PAK1, IRF1, CHP1, MAPKAPK3,
HMOX1, STAT6, ITIH4, CREB5, ISG15, PIK3CB, SMOC1, KNG1, CD9, OPRM1, TNFRSF11B, FCGR3B, CCL8, TSHR, TGFBR3, STAT1, AGXT, CASP6, ACE, SERPING1, ADAM33, CD68, PCNA, MAP2, FCGR3A,
ARTN

Link: https://www.disgenet.org/browser/0/1/0/C0221232
